# CIC

Organism: Homo sapiens
Source: Harmonizome dataset NURSA Protein-Protein Interactions
Set type: interacting protein
Association: protein-protein associations by co-occurrence of proteins in complexes recovered using IP-MS
Measurement: protein complex by immuno-precipitation followed by mass spectrometry

capicua transcriptional repressor. The protein encoded by this gene is an ortholog of the Drosophila melanogaster capicua gene, and is a member of the high mobility group (HMG)-box superfamily of transcriptional repressors. This protein contains a conserved HMG domain that is involved in DNA binding and nuclear localization, and a conserved C-terminus. Studies suggest that the N-terminal region of this protein interacts with Atxn1 (GeneID:6310), to form a transcription repressor complex, and in vitro studies suggest that polyglutamine-expansion of ATXN1 may alter the repressor activity of this complex. Mutations in this gene have been associated with olidogdendrogliomas (PMID:21817013). In addition, translocation events resulting in gene fusions of this gene with both DUX4 (GeneID:100288687) and FOXO4 (GeneID:4303) have been associated with round cell sarcomas. There are multiple pseudogenes of this gene found on chromosomes 1, 4, 6, 7, 16, 20, and the Y chromosome. Alternative splicing results in multiple transcript variants encoding different isoforms. [provided by RefSeq, Feb 2015] (NCBI Entrez Gene Database, 23152)

Genes (2):
- ATXN1L (ataxin 1 like)
- ATXN1 (ataxin 1)

Link: http://www.ncbi.nlm.nih.gov/gene/23152
